# hsa circ 0083357

Organism: Homo sapiens
Source: miEAA, NPInter mature

microRNAs (1):
hsa-miR-130a-3p
